Organism: Mus musculus
Source: miEAA, GO Annotations indirect mature

microRNAs (11):
mmu-miR-15a-5p, mmu-miR-21a-3p, mmu-miR-24-3p, mmu-miR-29a-3p, mmu-miR-29b-3p, mmu-miR-29c-3p, mmu-miR-3102-3p, mmu-miR-425-5p, mmu-miR-5101, mmu-miR-7a-1-3p, mmu-miR-7a-2-3p

microRNA set: platelet alpha granule membrane (GO:0031092)
